preantral ovarian follicle growth
Canis lupus familiaris, Gene Ontology annotations

Increase in size of follicles surrounded by two or more layers of granulosa cells up to the onset of antrum formation.

Identifier: GO:0001546
Parent terms: is a ovulation cycle process; is a developmental growth; part of ovarian follicle development; part of multi-layer follicle stage
Aspect: biological process
Evidence codes: IEA electronic annotation

Genes annotated directly (1):
- ZNF830 (zinc finger protein 830): involved in, IEA
